# adhesion of symbiont to host

Organism: Candida tropicalis MYA-3404
Source: Gene Ontology annotations
Aspect: biological process
Evidence codes: IEA electronic annotation

The attachment of a symbiont to its host via either adhesion molecules, general stickiness, or other mechanisms. The host is defined as the larger of the organisms involved in a symbiotic interaction.

Genes annotated directly: acts upstream of or within, IEA (32):
- WOR1 (transcription factor WOR1)
- CTRG_02113 (pepsin-like aspartic protease)
- PHR1 (Phr1p)
- SAP10 (aspartyl protease SAP10)
- RFX2 (Rfx2p)
- SUN41 (putative glucosidase)
- AAF1 (C2H2-type transcription factor AAF1)
- TDH3 (glyceraldehyde-3-phosphate dehydrogenase (phosphorylating))
- SAP9 (aspartyl protease)
- HXK1 (hexokinase 1)
- SIR2 (Sir2p)
- HIS4 (trifunctional histidinol dehydrogenase/phosphoribosyl-AMP cyclohydrolase/phosphoribosyl-ATP diphosphatase)
- PEP7 (Pep7p)
- CTRG_02074 (uncharacterized protein)
- BIG1 (Big1p)
- IRS4 (Irs4p)
- CTRG_02182 (uncharacterized protein)
- PDE2 (3',5'-cyclic-nucleotide phosphodiesterase)
- URA3 (orotidine-5'-phosphate decarboxylase)
- PRA1 (Pra1p)
- MSB1 (Msb1p)
- UTR2 (Utr2p)
- CTRG_01856 (uncharacterized protein)
- CDC10 (septin)
- TEC1 (transcription factor TEC1)
- SWI1 (Swi1p)
- PDE1 (3',5'-cyclic-nucleotide phosphodiesterase PDE1)
- CTRG_03786 (uncharacterized protein)
- CTRG_00478 (uncharacterized protein)
- PGA1 (Pga1p)
- BGL2 (glucan 1,3-beta-glucosidase)
- GPM1 (phosphoglycerate mutase)

Further genes annotated to more specific terms (13):
- ACE2 (DNA-binding transcription factor)
- ADH1 (Adh1p)
- BCR1 (transcription factor BCR1)
- CTRG_02354 (uncharacterized protein)
- CWH41 (Cwh41p)
- ENG1 (endo-1,3(4)-beta-glucanase)
- HMX1 (Hmx1p)
- MSS11 (Mss11p)
- ROT2 (glucan 1,3-alpha-glucosidase ROT2)
- SMI1 (Smi1p)
- SNF5 (Snf5p)
- SSR1 (Ssr1p)
- XOG1 (glucan 1,3-beta-glucosidase)

Identifier: GO:0044406
Synonyms: adhesion to other organism involved in symbiotic interaction
Parent terms: is a biological process involved in interaction with host
Child terms with annotated genes: single-species biofilm formation in or on host organism (11); adhesion of symbiont to host cell (8)
